# (2E,6E)-farnesyl diphosphate synthase activity

Organism: Rattus norvegicus
Source: Gene Ontology annotations
Aspect: molecular function
Evidence codes: IBA biological aspect of ancestor; IDA direct assay; IEA electronic annotation; ISO sequence orthology; TAS traceable author statement

Catalysis of the reaction: (2E)-geranyl diphosphate + isopentenyl diphosphate = (2E,6E)-farnesyl diphosphate + diphosphate.

Genes annotated directly (2):
- Ggps1 (geranylgeranyl diphosphate synthase 1): enables, IEA; ISO
- Fdps (farnesyl diphosphate synthase): enables, TAS PMID:1321149; IDA PMID:8188698; IEA; IBA; 1 more

Identifier: GO:0004337
Synonyms: farnesyl diphosphate synthase activity; farnesyl pyrophosphate synthetase activity; farnesyl-diphosphate synthase activity; geranyltranstransferase activity
Parent terms: is a prenyl diphosphate synthase activity
